regulation of proteasomal protein catabolic process
Mus musculus, miEAA, miRPathDB GO Biological process mature

microRNAs (2):
mmu-miR-682 mmu-miR-1960
